# hereditary spastic paraplegia 8

Organism: Xenopus laevis
Source: Alliance of Genome Resources disease annotations
Evidence codes: IEA electronic annotation

A hereditary spastic paraplegia that has material basis in mutation in the KIAA0196 gene on chromosome 8q24.

Associated genes (1):
- washc5.S (WASH complex subunit 5 S homeolog): implicated via orthology, IEA based on WASHC5 (Hsa)

Identifier: DOID:0110823
Synonyms: autosomal dominant spastic paraplegia 8; autosomal dominant spastic paraplegia type 8; spastic paraplegia 8; spastic paraplegia type 8; SPG 8; SPG8
Parent terms: is a autosomal dominant disease; is a hereditary spastic paraplegia
